Organism: Homo sapiens
Source: TransmiR v3, ChIP-seq

Level 1: binding at a predicted promoter (1):
- hsa-mir-6806

Level 2: binding at a promoter supported by high-throughput data (1):
- hsa-mir-6878

Transcription factor: ALKBH3 (alkB homolog 3, alpha-ketoglutarate dependent dioxygenase)
